Organism: Sus scrofa
Source: Gene Ontology annotations
Aspect: molecular function
Evidence codes: IBA biological aspect of ancestor; IEA electronic annotation

Genes annotated directly (1):
- EPB42 (erythrocyte membrane protein band 4.2): enables, IEA

Genes annotated directly: enables, IEA; IBA (7):
- TGM6 (transglutaminase 6)
- TGM5 (transglutaminase 5)
- TGM1 (transglutaminase 1)
- TGM3 (transglutaminase 3)
- F13A1 (coagulation factor XIII A chain)
- TGM2 (transglutaminase 2)
- TGM7 (transglutaminase 7)

GO term: protein-glutamine gamma-glutamyltransferase activity
Catalysis of the reaction: L-glutaminyl-[protein] + L-lysyl-[protein] = [protein]-L-lysyl-N(6)-5-L-glutamyl-[protein] + NH4+. This reaction is the formation of the N6-(L-isoglutamyl)-L-lysine isopeptide, resulting in cross-linking polypeptide chains; the gamma-carboxamide groups of peptidyl-glutamine residues act as acyl donors, and the 6-amino-groups of peptidyl-lysine residues act as acceptors, to give intra- and intermolecular N6-(5-glutamyl)lysine cross-links.
Identifier: GO:0003810
Synonyms: fibrinoligase activity; TGase activity; transglutaminase activity
Parent terms: is a aminoacyltransferase activity; is a catalytic activity, acting on a protein
